PDE4A
Homo sapiens, Harmonizome dataset Pathway Commons Protein-Protein Interactions

phosphodiesterase 4A, cAMP-specific. The protein encoded by this gene belongs to the cyclic nucleotide phosphodiesterase (PDE) family, and PDE4 subfamily. This PDE hydrolyzes the second messenger, cAMP, which is a regulator and mediator of a number of cellular responses to extracellular signals. Thus, by regulating the cellular concentration of cAMP, this protein plays a key role in many important physiological processes. Alternatively spliced transcript variants encoding different isoforms have been described for this gene.[provided by RefSeq, Jul 2011] (NCBI Entrez Gene Database, 5141)

Link: http://www.ncbi.nlm.nih.gov/gene/5141
Set type: interacting protein
Association: protein-protein associations from low-throughput or high-throughput protein-protein interaction data
Measurement: association by data aggregation

Genes (183):
AAK1, ABL2, ACOX3, ACTB, ACTN4, ACVR1, ACVR1B, ACVR2B, ADAM28, ADCK1, ADK, AFF4, AHRR, AIP, AKAP6, ALDOA, ALPK3, ANAPC5, ANAPC7, ANP32A, ANXA2, AP2A1, AP2B1, AP2M1, ARAF,
ATAD3B, ATF2, ATP5F1A, ATP5F1B, ATP5F1C, AURKA, AURKB, AZI2, BMP2K, BMPR1A, BRAF, BRD3, BRD4, BTK, C2CD5, CAD, CAMK2B, CAMK2D, CAMK2G, CAMKK2, CCNH, CDK1, CDK12, CDK2, CDK5,
CDK7, CDK9, CLK1, COQ8A, CSK, CSNK1A1, CSNK1D, CSNK1E, CSNK1G3, CSNK2A1, CSNK2A2, CSNK2B, DCK, DCTPP1, DDR1, DOK1, DOK2, DYRK1A, EIF2AK1, EIF2AK4, EIF3J, EPHB1, EPHB2, EPHB4, FER,
FGFR1, FRYL, FYN, G3BP1, GAK, GAPVD1, GFPT1, GRAMD1A, GSK3A, GSK3B, HCK, HIPK1, HRNR, HSP90AB1, INPPL1, JAK1, JAK2, KIT, LIMK1, LIMK2, LSM14A, LYN, MAP2K2, MAP3K11, MAP3K2,
MAP3K3, MAP3K4, MAP4K2, MAP4K5, MAPK1, MAPK14, MAPK3, MAPK6, MAPK9, MARK2, MARK3, MARK4, MELK, MLLT1, MNAT1, MTOR, NCK2, NEK11, NEK9, NLK, NQO2, NTRK1, PAK4, PDHA1, PDPK1,
PIAS4, PIP4K2C, PKMYT1, PKN1, PKN3, PLK4, PRKAA1, PRKAB1, PRKAB2, PRKACA, PRKAR2A, PRKCA, PRKCB, PRKCD, PRKCQ, PRKD2, PRKDC, PTK2, PTK2B, PTPN18, RIPK2, RPS6KA1, RPS6KA2, RPS6KA3, SACK1A,
SEC16A, SHC1, SIK2, SIK3, SLK, SPEG, SQSTM1, SRC, SRRM2, SSB, STK16, SYK, TANK, TAOK1, TAOK3, TBK1, TBKBP1, TEC, TESK2, TGFBR1, TMEM94, TMX1, TNFRSF14, TNIK, TNK1,
TNK2, TTN, TUBA1B, TYK2, UBC, ULK3, WEE1, YES1
